# NONHSAG007344

Organism: Homo sapiens
Source: miEAA, NPInter precursor

microRNAs (3):
hsa-mir-24-1 hsa-mir-206 hsa-mir-6807
